# GNF-Pf-2094

Organism: Homo sapiens
Source: DSigDB
Evidence: PubChem bioassay activity

Targets (20):
- NPY1R (neuropeptide Y receptor Y1)
- GMNN (geminin DNA replication inhibitor): Potency 14.581 uM
- GLP1R (glucagon like peptide 1 receptor): Potency 10.0 uM
- IL1B (interleukin 1 beta)
- MCHR1 (melanin concentrating hormone receptor 1)
- GNA15 (G protein subunit alpha 15)
- CHRM1 (cholinergic receptor muscarinic 1)
- NPBWR1 (neuropeptides B and W receptor 1)
- DRD1 (dopamine receptor D1)
- GBA1 (glucosylceramidase beta 1): Potency 17.7828 uM
- TAAR1 (trace amine associated receptor 1)
- NPY2R (neuropeptide Y receptor Y2)
- KCNE1 (potassium voltage-gated channel subfamily E regulatory subunit 1)
- CHRM5 (cholinergic receptor muscarinic 5)
- NR2F2 (nuclear receptor subfamily 2 group F member 2)
- NLRP1 (NLR family pyrin domain containing 1)
- TDP1 (tyrosyl-DNA phosphodiesterase 1): Potency 4.6109 uM
- KCNQ1 (potassium voltage-gated channel subfamily Q member 1)
- SMAD3 (SMAD family member 3): Potency 14.1254 uM
- NR2E3 (nuclear receptor subfamily 2 group E member 3)
